Bmp2k
Mus musculus, miEAA, miRTarBase mature

microRNAs (4):
mmu-miR-340-5p, mmu-miR-26a-5p, mmu-miR-17-5p, mmu-miR-297a-5p
